GO Molecular Function 2018
Organism: Saccharomyces cerevisiae
Source: YeastEnrichr
Each entry lists genes annotated to a Gene Ontology molecular function.

ADH4, ADH5, ADH2, ADH3, SFA1, ADH1 (alcohol dehydrogenase (NAD) activity (GO:0004022))
DET1, YER134C, DIA3, PHO5, PHO3, PHO12, PHO11 (acid phosphatase activity (GO:0003993))
NPP1, NPP2, PHO5, PCD1, HAM1, DUT1 (nucleoside-triphosphate diphosphatase activity (GO:0047429))
IMA1, MAL12, IMA2, IMA3, SUC2, MAL32 (beta-fructofuranosidase activity (GO:0004564))
ENO1, ENO2, ERR1, ERR2, ERR3 (phosphopyruvate hydratase activity (GO:0004634))
GCN4, CYC8, SWI6, DAL81, ADR1 (transcriptional activator activity, RNA polymerase II transcription factor binding (GO:0001190))
EMI2, HXK2, HXK1, NGK1, GLK1 (hexokinase activity (GO:0004396))
SSY1, ALP1, AVT6, AVT7, AVT5, LYP1, CAN1 (arginine transmembrane transporter activity (GO:0015181))
VMA5, VMA6, ENA1, PMA2, PMA1, ENA2, ENA5, PMR1 (hydrogen-exporting ATPase activity, phosphorylative mechanism (GO:0008553))
MRT4, MRH4, RPL23A, RPL23B, ERB1, MRPL38, RPP0 (large ribosomal subunit rRNA binding (GO:0070180))
NTG2, RPS3, NTG1, APN2, APN1 (DNA-(apurinic or apyrimidinic site) lyase activity (GO:0003906))
MRPS18, RPS14B, MRP17, RPS14A, UTP23, RPS2, NOB1, RPS13 (small ribosomal subunit rRNA binding (GO:0070181))
PDC5, PDC6, PDC1, ARO10, THI3 (pyruvate decarboxylase activity (GO:0004737))
PDC5, PDC6, PDC1, ARO10, THI3 (branched-chain-2-oxoacid decarboxylase activity (GO:0047433))
SIR2, HOS2, HST1, HST3, HST2, HST4 (NAD-dependent histone deacetylase activity (GO:0017136))
SIP1, SIP2, SNF1, GAL83, SNF4 (AMP-activated protein kinase activity (GO:0004679))
SEN1, RRM3, RVB1, RVB2, PIF1, HCS1, RAD3 (ATP-dependent 5'-3' DNA helicase activity (GO:0043141))
OAR1, MCT1, FAS1, ELO1, FAS2, ELO2, CEM1, ELO3 (fatty acid synthase activity (GO:0004312))
FAP7, URA6, ADK1, MRE11, RAD50 (adenylate kinase activity (GO:0004017))
TIM50, TIM22, TIM23, TOM20, TOM70 (mitochondrion targeting sequence binding (GO:0030943))
XRS2, PIF1, RAP1, MRE11, RAD50 (G-quadruplex DNA binding (GO:0051880))
SUA7, TAF14, SRB4, TFG2, DST1, TFG1 (transcription factor activity, core RNA polymerase II recruiting (GO:0001139))
CTR9, LEO1, RTF1, BMH2, BMH1, CDC73, PAF1, CDC4 (phosphoserine residue binding (GO:0050815))
MYO4, MYO5, MYO1, MYO2, MYO3 (microfilament motor activity (GO:0000146))
IMA1, IMA4, IMA5, IMA2, IMA3 (oligo-1,6-glucosidase activity (GO:0004574))
IMA1, MAL12, IMA2, IMA3, SUC2, MAL32 (sucrose alpha-glucosidase activity (GO:0004575))
CDC24, ROM1, ROM2, TUS1, BUD3 (Rho guanyl-nucleotide exchange factor activity (GO:0005089))
SNF2, CSE4, RAP1, HHT1, DPB4 (nucleosomal DNA binding (GO:0031492))
SDS22, TOF2, WHI2, NET1, YPI1, RTS1, TFG1 (phosphatase activator activity (GO:0019211))
BPT1, STE6, MDL2, YCF1, MDL1 (peptide-transporting ATPase activity (GO:0015440))
HXT9, HXT14, HXT11, HXT10, GAL2, HXT1 (galactose transmembrane transporter activity (GO:0005354))
MED4, PGD1, SRB4, SRB5, SPT15, SSN8 (RNA polymerase II core promoter sequence-specific DNA binding (GO:0000979))
YJR096W, GCY1, GRE3, YPR1, YDL124W, ARA1 (alditol:NADP+ 1-oxidoreductase activity (GO:0004032))
YJR096W, GCY1, GRE3, YPR1, YDL124W, ARA1, ADH6, ADH7 (aldo-keto reductase (NADP) activity (GO:0004033))
HFM1, MLH1, MSH3, NHP10, MSH2, MLH2, PMS1 (heteroduplex DNA loop binding (GO:0000404))
MLH1, MSH3, MSH1, MSH2, PMS1 (dinucleotide insertion or deletion binding (GO:0032139))
TFS1, YLR179C, MRPL35, YHR138C, PBI2, PAI3 (peptidase inhibitor activity (GO:0030414))
SLT2, HOG1, KSS1, SMK1, FUS3 (MAP kinase activity (GO:0004707))
TMA108, APE4, APE1, APE2, MAP2, MAP1, AAP1 (metalloaminopeptidase activity (GO:0070006))
VPS71, CYC8, TUP1, SDS3, DEP1 (histone deacetylase binding (GO:0042826))
